Organism: Homo sapiens
Source: Enrichr library Rummagene kinases
Set type: gene sets mined from supplementary tables of open-access papers
Resource: https://rummagene.com/

Genes (143):
- FUT9 (fucosyltransferase 9)
- IRF6 (interferon regulatory factor 6)
- CMTM7 (CKLF like MARVEL transmembrane domain containing 7)
- HJV (hemojuvelin BMP co-receptor)
- RERG (RAS like estrogen regulated growth inhibitor)
- INTS1 (integrator complex subunit 1)
- TRIM41 (tripartite motif containing 41)
- PNKD (PNKD metallo-beta-lactamase domain containing)
- CFAP53 (cilia and flagella associated protein 53)
- CATSPERQ (catsper channel auxiliary subunit theta)
- CPT1B (carnitine palmitoyltransferase 1B)
- INPP1 (inositol polyphosphate-1-phosphatase)
- FAM185A (family with sequence similarity 185 member A)
- MAPK1IP1L (mitogen-activated protein kinase 1 interacting protein 1 like)
- ART3 (ADP-ribosyltransferase 3 (inactive))
- MED23 (mediator complex subunit 23)
- PEX13 (peroxisomal biogenesis factor 13)
- ZBTB37 (zinc finger and BTB domain containing 37)
- MDM4 (MDM4 regulator of p53)
- NSDHL (NAD(P) dependent 3-beta-hydroxysteroid dehydrogenase NSDHL)
- RNF213 (ring finger protein 213)
- COL4A4 (collagen type IV alpha 4 chain)
- TMEM170B (transmembrane protein 170B)
- TTC32 (tetratricopeptide repeat domain 32)
- GINS4 (GINS complex subunit 4)
- NELL1 (neural EGFL like 1)
- SNX18 (sorting nexin 18)
- ZWINT (ZW10 interacting kinetochore protein)
- KLHL31 (kelch like family member 31)
- TRAP1 (TNF receptor associated protein 1)
- SPAG4 (sperm associated antigen 4)
- PIGM (phosphatidylinositol glycan anchor biosynthesis class M)
- BNIPL (BCL2 interacting protein like)
- PPIL3 (peptidylprolyl isomerase like 3)
- SPINT1 (serine peptidase inhibitor, Kunitz type 1)
- DDX28 (DEAD-box helicase 28)
- NR2C1 (nuclear receptor subfamily 2 group C member 1)
- RNF217 (ring finger protein 217)
- OS9 (OS9 endoplasmic reticulum lectin)
- NSL1 (NSL1 component of MIS12 kinetochore complex)
- ZNF507 (zinc finger protein 507)
- APELA (apelin receptor early endogenous ligand)
- LIX1L (limb and CNS expressed 1 like)
- MANEA (mannosidase endo-alpha)
- CARD6 (caspase recruitment domain family member 6)
- POP4 (POP4 ribonuclease P/MRP subunit)
- RBMS3 (RNA binding motif single stranded interacting protein 3)
- TXNDC16 (thioredoxin domain containing 16)
- ST6GAL1 (ST6 beta-galactoside alpha-2,6-sialyltransferase 1)
- LPAR5 (lysophosphatidic acid receptor 5)
- FOXO3 (forkhead box O3)
- AGBL5 (AGBL carboxypeptidase 5)
- XAF1 (XIAP associated factor 1)
- ACADL (acyl-CoA dehydrogenase long chain)
- RWDD2B (RWD domain containing 2B)
- SBNO2 (strawberry notch homolog 2)
- SOD2 (superoxide dismutase 2)
- DDIT4 (DNA damage inducible transcript 4)
- NDUFB5 (NADH:ubiquinone oxidoreductase subunit B5)
- NEMP2 (nuclear envelope integral membrane protein 2)
- PGPEP1 (pyroglutamyl-peptidase I)
- PLIN1 (perilipin 1)
- MYO7B (myosin VIIB)
- PRPF38B (pre-mRNA processing factor 38B)
- SPTAN1 (spectrin alpha, non-erythrocytic 1)
- MYH9 (myosin heavy chain 9)
- TRMT10B (tRNA methyltransferase 10B)
- SIDT2 (SID1 transmembrane family member 2)
- PNRC2 (proline rich nuclear receptor coactivator 2)
- WNT8A (Wnt family member 8A)
- THOC7 (THO complex subunit 7)
- UBE2A (ubiquitin conjugating enzyme E2 A)
- IL17RB (interleukin 17 receptor B)
- PRMT8 (protein arginine methyltransferase 8)
- CDH8 (cadherin 8)
- HMGB1 (high mobility group box 1)
- COG8 (component of oligomeric golgi complex 8)
- G6PC1 (glucose-6-phosphatase catalytic subunit 1)
- MCFD2 (multiple coagulation factor deficiency 2, ER cargo receptor complex subunit)
- PKNOX1 (PBX/knotted 1 homeobox 1)
- COL1A1 (collagen type I alpha 1 chain)
- TLR7 (toll like receptor 7)
- UPB1 (beta-ureidopropionase 1)
- SLC37A2 (solute carrier family 37 member 2)
- BATF2 (basic leucine zipper ATF-like transcription factor 2)
- C7 (complement C7)
- TRAPPC13 (trafficking protein particle complex subunit 13)
- IRX5 (iroquois homeobox 5)
- APOA1 (apolipoprotein A1)
- HPDL (4-hydroxyphenylpyruvate dioxygenase like)
- TMEM242 (transmembrane protein 242)
- CALHM6 (calcium homeostasis modulator family member 6)
- EXTL1 (exostosin like glycosyltransferase 1)
- AKT3 (AKT serine/threonine kinase 3)
- B4GALT1 (beta-1,4-galactosyltransferase 1)
- KIRREL1 (kirre like nephrin family adhesion molecule 1)
- ASIP (agouti signaling protein)
- PTCD3 (pentatricopeptide repeat domain 3)
- MYH1 (myosin heavy chain 1)
- GAS2L1 (growth arrest specific 2 like 1)
- HEG1 (heart development protein with EGF like domains 1)
- SIAE (sialic acid acetylesterase)
- MED12 (mediator complex subunit 12)
- VARS2 (valyl-tRNA synthetase 2, mitochondrial)
- TSPAN9 (tetraspanin 9)
- TNNC2 (troponin C2, fast skeletal type)
- MALSU1 (mitochondrial assembly of ribosomal large subunit 1)
- LMLN (leishmanolysin like peptidase)
- LYVE1 (lymphatic vessel endothelial hyaluronan receptor 1)
- CLEC5A (C-type lectin domain containing 5A)
- ADIPOQ (adiponectin, C1Q and collagen domain containing)
- GTPBP8 (GTP binding protein 8)
- LRP12 (LDL receptor related protein 12)
- SGCG (sarcoglycan gamma)
- CEP85L (centrosomal protein 85L)
- STARD9 (StAR related lipid transfer domain containing 9)
- RPP38 (ribonuclease P/MRP subunit p38)
- KAT6B (lysine acetyltransferase 6B)
- TIPIN (TIMELESS interacting protein)
- TUBD1 (tubulin delta 1)
- SLC28A2 (solute carrier family 28 member 2)
- UFM1 (ubiquitin fold modifier 1)
- EMB (embigin)
- AASDH (aminoadipate-semialdehyde dehydrogenase)
- GNA15 (G protein subunit alpha 15)
- ACTA1 (actin alpha 1, skeletal muscle)
- INPP5K (inositol polyphosphate-5-phosphatase K)
- CDCP1 (CUB domain containing protein 1)
- MTR (5-methyltetrahydrofolate-homocysteine methyltransferase)
- RFX7 (regulatory factor X7)
- PDCD4 (programmed cell death 4)
- COTL1 (coactosin like F-actin binding protein 1)
- RXRB (retinoid X receptor beta)
- AURKB (aurora kinase B)
- MRPS27 (mitochondrial ribosomal protein S27)
- GFM1 (G elongation factor mitochondrial 1)
- IGSF23 (immunoglobulin superfamily member 23)
- DRC12 (dynein regulatory complex subunit 12 homolog)
- NVL (nuclear VCP like)
- PIGG (phosphatidylinositol glycan anchor biosynthesis class G (EMM blood group))
- TTN (titin)
- AGK (acylglycerol kinase)
- DMAC1 (distal membrane arm assembly component 1)

Gene set: PMC6667121-pbio.3000166.s034.xlsx-Tumat Muscle HS-RN7SL1 MAP3K14
Study: PMC6667121
